Organism: Saccharomyces cerevisiae S288C
Source: Alliance of Genome Resources disease annotations
Evidence codes: IEA electronic annotation

Associated genes (2):
- VMA3 (H(+)-transporting V0 sector ATPase subunit c): implicated via orthology, IEA based on ATP6V0C (Hsa), Vha16-3 (Dme)
- VMA11 (H(+)-transporting V0 sector ATPase subunit c'): implicated via orthology, IEA based on ATP6V0C (Hsa), Vha16-3 (Dme)

Disease: early-onset epilepsy 3
An epilepsy characterized by infantile or childhood onset of various types of seizures with variable global developmental delay and intellectual disability that has material basis in heterozygous mutation in the ATP6V0C gene on chromosome 16p13.3.
Identifier: DOID:0070472
Synonyms: early-onset epilepsy 3 with or without developmental delay; EPEO3
Parent terms: is a autosomal dominant disease; is a early-onset epilepsy
